henles loop cell line
Homo sapiens, Harmonizome dataset TISSUES Text-mining Tissue Protein Expression Evidence Scores

Set type: tissue
Association: protein-tissue associations from automated text-mining of biomedical literature
Measurement: association by text-mining

Genes (26):
- TALDO1 (transaldolase 1)
- UMOD (uromodulin)
- C12orf57 (chromosome 12 open reading frame 57)
- TPM4 (tropomyosin 4)
- BLVRA (biliverdin reductase A)
- CALR (calreticulin)
- CYP20A1 (cytochrome P450 family 20 subfamily A member 1)
- AP1M2 (adaptor related protein complex 1 subunit mu 2)
- AP2M1 (adaptor related protein complex 2 subunit mu 1)
- SLC12A1 (solute carrier family 12 member 1)
- GP2 (glycoprotein 2)
- AKR1B1 (aldo-keto reductase family 1 member B)
- ITPR3 (inositol 1,4,5-trisphosphate receptor type 3)
- TPI1 (triosephosphate isomerase 1)
- ITPR1 (inositol 1,4,5-trisphosphate receptor type 1)
- P4HB (prolyl 4-hydroxylase subunit beta)
- SORD (sorbitol dehydrogenase)
- ENO1 (enolase 1)
- HSP90B1 (heat shock protein 90 beta family member 1)
- HMOX1 (heme oxygenase 1)
- DCT (dopachrome tautomerase)
- AVP (arginine vasopressin)
- MDH2 (malate dehydrogenase 2)
- MDH1 (malate dehydrogenase 1)
- PTGS2 (prostaglandin-endoperoxide synthase 2)
- LAP3 (leucine aminopeptidase 3)
